PIK3C2G (Homo sapiens): relations recorded in curated interaction databases

PIK3C2G interacts with BAG1 (BioGRID) [PMID 34428256]; BANP (BioGRID) [PMID 32296183]; VIRMA (BioGRID) [PMID 29507755].